PRRX1 (paired related homeobox 1)
Homo sapiens, ChEA3 tissue library, lymphatic

Content: genes co-expressed with the factor in samples of this tissue

Co-expressed genes (300):
PDE5A, SYNPO2, DDR2, COL14A1, SULF1, IGFBP5, LUM, COL6A3, RGS22, FAP, SPARCL1, EDNRA, DPYSL3, EDIL3, ARHGAP20, PDZRN4, PDE1A, RNF180, ABCA10, ECM2, MFAP5, FHL5, CYBRD1, SORBS1, PRDM6,
SBSPON, SFRP1, FNDC1, PTGIS, SFRP4, CTSK, CCDC80, FAT3, TMEM47, PPP1R12B, HNMT, SFRP2, IGF1, ANO1, BNC2, ASPN, CCDC102B, ABCA9, RP5-1052I5.2, GLT8D2, SMOC2, EBF2, LHFPL6, SGCD, CSRP2,
GASK1A, PALLD, PDZRN3, FILIP1L, IRAG1, FSTL1, ADGRL3, PDLIM3, PLN, PLCXD3, FILIP1, MYLK, CXCL14, CPE, PWWP3B, JAM2, ANGPTL1, FZD7, NEXN, DBX2, IL33, COL12A1, FREM1, FMOD, TGFB3,
GAS1, MYOCD, SLMAP, OSBPL1A, MEOX2, DKK2, ANTXR1, ST6GAL2, PARM1, EPYC, ITGA8, HEY2, IGKV3OR22-2, MSRB3, OMD, CCDC3, F13A1, THBS4, THBS2, ITIH5, CGB5, CASQ2, OLFML1, BICC1, ITGBL1,
MFAP4, MMP2, AC013461.1, OLFML3, IGHV3-71, CPED1, CDON, PLXDC2, ANKRD29, PDE3A, LMOD1, COL16A1, CILP, CDK15, OGN, MXRA8, OSR2, CPXM2, MITF, IGHJ1, BOC, HMGCLL1, SLIT3, AQP1, KCNS2,
PALMD, DZIP1, APOD, RSPO3, EN1, GNAL, SELP, LPP, NTRK3, USP53, PODN, ALDH7A1P2, RERG, VGLL3, CFD, ZNF385D, RAB9B, SOD3, RAB23, MGP, CRYAB, FGF7, PRELP, ACTA2, DSTN,
CALHM5, HOXC9, ATP1A2, ANGPTL2, HTR2A, PHLDB2, TPM1, CRTAP, ID4, CCN5, ADAMTS12, KITLG, PCYOX1, SCARA5, PDGFC, CALD1, BTC, DCN, TPPP3, NIPAL2, RAPGEF4, TMOD1, DOK5, KLF4, DCAF12L2,
RP11-136C24.3, GARNL3, TSHZ2, TPM2, ADAM22, RP11-481H12.1, BCL2L2, RASL12, PDLIM5, PLCB4, RIPPLY2, DIO2, MRAS, DAB1, FERMT2, PLA1A, PLPP3, PCDHB4, CNN1, PI16, AOC3, COL10A1, SCARA3, AEBP1, GPNMB,
PLA2G4A, APCDD1, EPHA3, ABCC9, CXCL2, SYNDIG1, GUCY1A1, IGSF10, COPZ2, TCEAL4, PLAC9, TNXB, ABCA8, MXRA5, MAOB, SGCE, ADAM33, SH3D19, HSPB8, RUNX1T1, SPEG, AVPR1A, ENTREP1, NFIA, MYOC,
DNAJC18, RAMP2, PI15, RP11-753G20.2, SULT1E1, EGR1, DMRT3, C1QTNF1, CSRP1, C1R, HSPB3, FAM180B, PRKAA2, PMP22, HSPB2, CYP4X1, PRDX3P4, AC092718.1, KCNMB1, CHRDL1, NXPH3, ANGPT1, DES, TUBAL3, DPT,
RAMP3, MBNL2, ERLIN2, FXYD1, FHL2, C1QTNF7, PARD3B, LEPROT, GPC3, MN1, KIF13A, RP11-259P15.4, ZCCHC24, LGALSL, COL6A1, PTCHD3, FCER1A, SGCB, HSPB2-C11orf52, PHYHIP, PLA2G5, HOXC6, TCEAL1, NRN1, HOXC10,
ACKR3, GSC, DNAJB5, ACKR4, HERC2P9, TRPC1, FOXP2, DBNDD2, BAG2, LGALS3, LRIG3, DTNA, XG, NMNAT2, TENT5B, GSTM5, FBN1, KATNBL1P5, PTGS2, ANGPTL5, LAPTM4A, CYP4Z1, DMD, OLFML2B, PLPPR4
